Regulator: Mef2a (myocyte enhancer factor 2A)
Species: Mus musculus
Database: RegNetwork

Targets (1687):
Fezf2, Apln, Bbof1, H2ac20, mmu-miR-1224-5p, Adgra3, Gldnos, Slc16a2, Gpr141b, Mir6366, Cox6a2, Tecrl, Mrln, Rxrg, Irs2, mmu-miR-344f-5p, Mir327, Tchhl1, Serpinh1, LOC624759, mmu-miR-146a-5p, Mir466j, Mir455, Gm8179, mmu-miR-299b-3p,
Mir691, Cdc6, Prr33, mmu-miR-374c-3p, Mir5100, H2al1n, mmu-miR-181d-3p, Lims1, Mir1950, Mir344i, Kcnj13, mmu-miR-1930-5p, Mir6236, mmu-miR-698-3p, mmu-miR-673-3p, mmu-miR-92b-3p, Cnot6, H2bc12, H2ac21, 3425401B19Rik, Wdr95, A630075F10Rik, mmu-miR-181a-2-3p, Mir5121, mmu-miR-155-5p,
Actn3, Rai1, Mir804, mmu-miR-5115, Brix1, mmu-miR-7a-5p, Lhx5, Capn1, Otx2, H2bc26, mmu-miR-3105-5p, Dlgap4, Nxph4, Mir136, Ampd1, Atp5po, Mir1969, Slc14a2, Phospho1, Mir1960, mmu-miR-3066-3p, Mir6411, Igfn1, Mir688, Zfp362,
BC024978, Wdr44, Pitpnm1, mmu-miR-412-3p, mmu-miR-680, Sh2b3, Adamts15, mmu-miR-183-5p, Usp34, mmu-miR-1a-2-5p, Sik2, 6530411M01Rik, Plcd4, Ndufa2, mmu-miR-496a-5p, Klhl31, Nyap2, Eef2kmt, mmu-miR-328-5p, Arx, mmu-miR-217-5p, Il27, mmu-miR-18a-5p, St7, mmu-miR-873a-3p,
Il18, Lpgat1, Gadl1, mmu-miR-143-5p, mmu-miR-466o-3p, mmu-miR-100-3p, 1110020A21Rik, Zc2hc1b, Rag2, mmu-miR-3058-3p, Mael, 9530026F06Rik, Oc90, mmu-miR-698-5p, Batf3, mmu-miR-598-5p, mmu-miR-672-3p, mmu-miR-500-5p, Mir1953, mmu-miR-153-5p, Ctnna3, Mapk1ip1l, mmu-miR-299b-5p, Rap2b, mmu-miR-382-3p,
mmu-miR-509-3p, Col13a1, Lrrc24, mmu-miR-361-5p, Sesn2, mmu-miR-671-3p, Tmem182, H2ac23, Krtap2-21, Elavl2, mmu-miR-27b-5p, Gm3230, mmu-miR-449a-5p, Gm10248, Sox2, Mir21c, 2810002D19Rik, Mir1192, Vegfd, Heca, Msl2, mmu-miR-5132-3p, mmu-miR-1306-5p, 4930426D05Rik, Zbtb20,
Uspl1, 2810025M15Rik, 1110015O18Rik, Ptp4a3, Rrp36, mmu-miR-338-3p, mmu-miR-468-5p, Mef2d, Acin1, mmu-miR-3088-3p, Nfix, mmu-miR-363-3p, Psme1, Hoxa11os, mmu-miR-3081-3p, mmu-miR-376b-3p, Zfp385b, Mir5108, mmu-miR-3072-3p, Pcdhgb4, Prpf38b, mmu-miR-3105-3p, Dusp13, mmu-miR-337-3p, Sort1,
Slc16a1, Pcdhgb8, H2bc15, Extl2, mmu-miR-467d-3p, mmu-miR-541-5p, Mir1958, C030006K11Rik, Map3k10, Mir6417, Ptger2, mmu-miR-183-3p, Alpk2, Cog2, Flna, mmu-miR-1934-3p, mmu-miR-692, Cdc42ep3, Jsrp1, Mir1902, mmu-miR-192-3p, mmu-miR-295-5p, Ncam1, Mir1191, Psd,
Trim10, mmu-miR-219-5p, Poln, Mir423, H2bc1, Ttc33, Cbx5, Ccr6, mmu-miR-214-3p, A930006I01Rik, mmu-miR-92a-1-5p, Ift81, Mir1932, Gm6878, Mir1893, Gpr101, mmu-miR-466a-3p, Rhobtb2, Prickle1, Fgd4, mmu-miR-669h-5p, mmu-miR-410-3p, mmu-miR-1982.2-3p, Morc2a, Mir669n,
Prokr2, Cebpz, mmu-miR-669m-5p, mmu-miR-598-3p, Ipcef1, Tiparp, Mir5119, Mlip, mmu-miR-1955-3p, Mir1895, Tbc1d10b, Mir425, Rffl, Or51g1, Sobp, Mhrt, Gm20611, Hoxa4, mmu-miR-466i-5p, Tmcc3, Zfand5, Pak6, Tdrd5, mmu-miR-351-5p, Zfp516,
Frmpd1, Rian, Mapre2, Smpx, mmu-miR-338-5p, Aatf, Or5g27, Adcy8, Nr5a2, mmu-miR-409-3p, mmu-miR-5626-5p, Eno3, mmu-miR-3087-5p, Pask, Lhx9, Rraga, Rae1, Gdnf, Mir6404, Mir6393, mmu-miR-3070a-5p, mmu-miR-468-3p, 2310010J17Rik, Asic4, mmu-miR-125a-5p,
mmu-miR-674-5p, Srsf11, Lrrc4b, mmu-miR-96-5p, Klhl32, Kansl1, Cpeb4, Hjurp, Ube2w, H4c18, Brd2, Mrnip, Itpkb, Ptprf, mmu-miR-22-5p, Tppp2, mmu-miR-770-5p, Zic1, Lrrc20, mmu-miR-340-3p, Aldh16a1, mmu-miR-3070a-3p, Hapln1, Pbdc1, Ano5,
mmu-miR-146a-3p, mmu-miR-466c-3p, Mir574, Adm, mmu-miR-143-3p, Mir194-2, mmu-miR-146b-5p, 4930402F11Rik, Bicdl1, mmu-miR-335-5p, mmu-miR-324-5p, Mir706, Mir1899, Fhod1, Mir6377, mmu-miR-208a-3p, mmu-miR-125b-2-3p, Prkd3, Mir451b, H2bc13, B430010I23Rik, Slc6a7, BC031781, mmu-miR-1968-3p, Ptch1,
mmu-miR-300-5p, Atp6v1e2, Enpp1, mmu-miR-487b-5p, mmu-miR-5620-3p, Myh6, mmu-miR-297c-3p, Arhgap15, mmu-miR-1249-3p, Mansc1, Chchd7, Lmod2, Tnnc2, Plb1, Slc25a11, Celf6, Tdrkh, mmu-miR-122-5p, Mir6337, mmu-miR-200b-5p, mmu-miR-223-3p, Mir130c, mmu-miR-181b-2-3p, mmu-miR-450a-2-3p, mmu-miR-141-3p,
Phf1, Elmo2, Uba3, mmu-miR-191-3p, mmu-miR-326-5p, Cirsr, Rptn, mmu-miR-377-3p, Muc15, mmu-miR-449b, Jade1, mmu-miR-466o-5p, mmu-miR-331-3p, Mtap, Inhba, Ckm, mmu-miR-10a-3p, Cd101, mmu-miR-671-5p, mmu-miR-470-5p, mmu-let-7e-3p, mmu-miR-363-5p, Naa20, Traf3ip2os1, Itga10,
Phlpp2, Mir6375, Pim2, Whamm, 4933407E24Rik, Mir6415, Ldhal6b, mmu-miR-3101-3p, mmu-miR-879-5p, Col27a1, Gm16497, 4932441J04Rik, Rab2b, Spock1, Asic2, LOC319574, Hs3st2, Mir6384, Rasal1, Dmrta1, mmu-miR-344g-3p, mmu-miR-383-5p, 2700069I18Rik, mmu-miR-3107-5p, mmu-miR-181b-5p,
Lrrc15, Mtx1, mmu-miR-132-3p, Cdyl, Sp5, mmu-miR-194-2-3p, mmu-miR-1957b, Eif1, Proser1, Max, mmu-miR-325-3p, mmu-miR-92b-5p, Zfp217, mmu-miR-208a-5p, 4930593C16Rik, Wincr1, Slc68a2, mmu-miR-5615-5p, 3110099E03Rik, Mir6354, Ankrd27, Esrrg, mmu-miR-7b-5p, mmu-miR-19b-1-5p, Lrp5,
Ccn6, 2010106C02Rik, mmu-miR-344b-5p, mmu-miR-383-3p, Hibadh, Hmg20a, Clcn1, Rlig1, Mir6362, mmu-miR-184-3p, Cyp2e1, Cdk5r2, mmu-miR-5627-5p, Apba1, Mrtfa, Ears2, Gfy, Cul9, Slc22a8, Clvs2, mmu-miR-134-5p, mmu-miR-96-3p, Gm15663, Mir218-2, Lmod3,
Mir694, Ppp1r12a, mmu-miR-1941-3p, Npas4, 9330117O12Rik, Mab21l2, Ppcs, Tdp1, Nr0b1, Syt1, mmu-miR-184-5p, mmu-miR-743a-3p, Blk, mmu-miR-382-5p, mmu-miR-3063-3p, Ppp1r3c, Gad1os, Stk32b, Mir6355, Mir6342, Slc45a3, mmu-miR-30c-5p, Fmod, Sbno1, Ccdc80,
Chst8, mmu-miR-449c-5p, Sgca, mmu-miR-449c-3p, Rgs10, Mir6368, Sorbs1, mmu-miR-486-3p, Mir1904, Purg, mmu-miR-7b-3p, mmu-miR-19b-3p, Fbxo22, mmu-miR-100-5p, mmu-miR-181c-3p, Mir3106, mmu-miR-324-3p, Mir467g, Gm6083, Sele, Tmprss15, mmu-miR-101b-5p, Mir7-1, mmu-miR-17-5p, mmu-miR-741-5p,
Tmub2, Pcdhga12, mmu-miR-450b-5p, Smad2, Mir221, mmu-miR-147-5p, Fosl2, Kis2, Gm5833, mmu-miR-3101-5p, Dctd, Slc6a6, Sulf2, Pik3c2g, mmu-miR-3075-5p, Gnaq, Cfap298, Mir6408, mmu-miR-1933-3p, Snord57, mmu-miR-466a-5p, mmu-miR-1947-3p, mmu-miR-148b-3p, 4930419G24Rik, mmu-miR-743a-5p,
mmu-miR-467e-5p, mmu-miR-325-5p, Mir1938, mmu-miR-669k-3p, mmu-miR-344b-3p, mmu-miR-28a-5p, mmu-miR-200c-5p, Sned1, Capn11, mmu-miR-592-5p, Mir1971, Taf11, mmu-miR-465c-5p, mmu-miR-541-3p, Mir1961, Mir717, Pm20d2, Uxs1, mmu-miR-376a-3p, Rpl27a, Ggnbp2, Chrm1, Mir1945, Urb2, mmu-miR-300-3p,
mmu-miR-5625-3p, Cyp4x1, Mir3964, Stradb, Stac3, mmu-miR-224-3p, Mir2136, Slc25a46, 5730420D15Rik, Mir6365, mmu-miR-320-3p, mmu-miR-455-5p, Traf6, H3c3, Cdh2, Mid2, Mef2a, mmu-miR-503-3p, mmu-miR-191-5p, mmu-miR-539-5p, mmu-miR-449a-3p, Enah, 4930453L07Rik, Spef1, Myh7b,
Mir671, Ints13, mmu-miR-218-2-3p, mmu-miR-376b-5p, Fshr, mmu-miR-361-3p, Mir3470b, mmu-miR-1955-5p, mmu-miR-21a-3p, Mir3967, Per1, mmu-miR-6537-3p, mmu-miR-425-5p, mmu-miR-5107-5p, mmu-miR-212-3p, Tbc1d1, Olfm3, Tbx2, Adamts3, Palld, Pced1a, Ccz1, Pcdh9, Gsg1l, Foxh1,
Mss51, Helt, mmu-miR-467e-3p, Mir6391, Slc4a1ap, Dr1, Capns2, mmu-miR-145a-5p, Mir1928, Sarnp, mmu-miR-544-5p, Myocd, Dnai1, mmu-miR-375-5p, Kcng1, mmu-miR-212-5p, mmu-miR-28a-3p, Arhgap45, mmu-miR-1b-5p, mmu-miR-147-3p, Mir222, Satb1, Cd72, Tfb1m, Rhob,
mmu-miR-144-5p, Mir718, Meox1, Mir1896, Nptx2, Chn2, mmu-miR-297b-5p, Arf6, Ak8, mmu-miR-335-3p, Clu, H2ac12, Tbc1d16, mmu-miR-3096b-5p, mmu-miR-1298-5p, Mir759, mmu-miR-129-5p, LOC106740, mmu-miR-15b-3p, Mir6357, Iftap, mmu-miR-133a-3p, Syf2, mmu-miR-301b-3p, H2ac25,
mmu-miR-3074-1-3p, Ank3, mmu-miR-126-3p, AI197445, mmu-miR-669d-2-3p, Mir28b, mmu-miR-369-5p, Mir5130, mmu-miR-30a-3p, mmu-miR-450a-5p, Vwc2l, Brca1, Sack1a, Stag3, Mir1190, Gnb4, mmu-miR-154-3p, Lrrtm2, mmu-miR-130a-3p, mmu-miR-125b-1-3p, mmu-miR-149-3p, Nsrp1, Ddx1, Zfp536, Tnfsf4,
Npnt, mmu-miR-5627-3p, Onecut1, mmu-miR-374b-3p, mmu-miR-124-5p, Mir153, mmu-miR-19a-3p, Akirin2, Pcdhb22, mmu-miR-871-5p, Scai, mmu-miR-1186a, 2310005E17Rik, mmu-let-7g-3p, Col2a1, mmu-let-7f-5p, Anks6, Mir2139, Hoxa9, mmu-let-7g-5p, Gabrg3, A230028O05Rik, Mrps18a, Gm5860, mmu-miR-219-2-3p,
mmu-miR-669d-5p, S100a3, mmu-miR-879-3p, Gm14169, mmu-miR-30c-2-3p, Meis1, Arhgef6, Haus3, mmu-miR-540-5p, mmu-miR-500-3p, Zfp609, Rfx6, Mrpl48, Il10, mmu-miR-99b-5p, Phlpp1, mmu-miR-222-5p, Grm7, Slc38a7, Mrpl24, Mir3473b, mmu-let-7c-5p, Tfap2b, Cdh19, Mir145b,
Creb5, mmu-miR-669p-3p, Rapgef6, Wfdc6a, Sh3bp2, Or8b1b, mmu-miR-10b-5p, Zpbp2, Casp12, mmu-miR-741-3p, Lbx1, A830018L16Rik, Or8b12, mmu-miR-3066-5p, mmu-miR-467d-5p, mmu-miR-3058-5p, 4931431B13Rik, Ppargc1a, Inppl1, Cbln4, Ptges3l, Fam114a1, Actl7b, Mir6376, mmu-miR-297a-5p,
Plpp6, Efl1, Snx14, mmu-miR-551b-3p, mmu-miR-491-5p, Lhfpl3, Vkorc1, Stimate, H2bc21, Neurod1, 4930590L20Rik, Tigd4, Senp8, Mir5116, Mir6372, mmu-miR-490-5p, Celsr1, Sp3, H4c9, Sfrp4, LOC432958, Or11h7, Doc2g, Des, Usp31,
mmu-miR-3063-5p, Cacna1c, 6720468P15Rik, mmu-miR-551b-5p, Asb18, Gm10415, Ddx47, Adamts4, Pde7a, mmu-miR-3078-5p, mmu-miR-27b-3p, mmu-miR-1948-3p, mmu-miR-3069-5p, Mir21b, Mir1955, Ank, Gjd4, Il25, Mir5099, Nudcd1, mmu-miR-193b-5p, Gpc2, Klhl4, Trps1, Lax1,
Ldb1, mmu-miR-665-3p, mmu-miR-301b-5p, Aimp1, Col12a1, mmu-miR-199a-3p, Mir6361, mmu-miR-676-3p, mmu-miR-376a-5p, Abcc9, Or2k2, Timp2, mmu-miR-377-5p, mmu-miR-124-3p, mmu-miR-216a-5p, Mir6370, Mir6353, Ccser2, mmu-miR-574-5p, Mtx2, Pyy, Mir5118, Mir3965, Ccin, Ace,
Fan1, Pea15a, mmu-let-7c-2-3p, 1700109G14Rik, Mir6400, mmu-miR-16-5p, Rad51ap2, Hist1h2ap, Smyd1, mmu-miR-130b-3p, Luzp1, A630019I02Rik, Tgm3, Ryk, Mir6338, Mir1949, Flnc, Adam32, mmu-miR-328-3p, mmu-miR-344d-1-5p, mmu-miR-145a-3p, mmu-miR-181a-5p, Ccn2, Mir6410, Prok2,
Mir191, A730008H23Rik, mmu-miR-297c-5p, mmu-miR-3088-5p, mmu-miR-467a-5p, BC031353, mmu-miR-20a-5p, 6430710C18Rik, Mir763, mmu-miR-3084-5p, Ankrd40, Cfp, mmu-miR-140-5p, Cenpt, Camk2b, Fam53b, Alg3, Tnrc6c, Hspb9, Lrrtm1, Mir687, mmu-miR-322-3p, Nrbf2, mmu-miR-374b-5p, Mir6402,
1700041M19Rik, H2bc22, mmu-miR-3080-3p, mmu-miR-466c-5p, mmu-miR-125a-3p, Myrf, Wdfy3, 1700027J07Rik, Pank1, Gm3985, mmu-miR-3076-5p, Mir6379, 2310022A10Rik, C030037D09Rik, 9030204H09Rik, Foxa1, Mir1931, mmu-miR-26a-5p, Mettl6, mmu-miR-344d-2-5p, Dalrd3, Mir129-2, Mir1900, Mir496b, Ptchd4,
Mir1967, mmu-miR-683, mmu-miR-344d-3p, BC049762, Mrpl43, mmu-miR-1251-5p, Frzb, mmu-miR-126-5p, Sema3d, Ddit3, Trim33, Prep, Hotair, Pbx3, mmu-miR-6537-5p, Epha8, Macf1, Gpr52, Erbb4, Lmcd1, Mir6369, mmu-miR-5619-3p, Wdr35, Dpysl3, Slc3a2,
Mia2, Grhl1, Rbfox1, mmu-miR-3086-5p, mmu-miR-92a-2-5p, BC052040, Steap2, 1700012A03Rik, mmu-miR-743b-5p, Rasal2, mmu-miR-1224-3p, E030018B13Rik, mmu-miR-490-3p, Glra4, Mir5710, mmu-miR-202-5p, mmu-miR-1199-3p, mmu-miR-1941-5p, mmu-miR-467b-5p, mmu-miR-331-5p, Celf2, mmu-miR-3097-3p, Dazap2, Inpp5b, Atn1,
Gjd2, Mir5101, Mir770, mmu-miR-370-5p, 4930428E07Rik, H2bc3, LOC100503496, Rad1, mmu-miR-20a-3p, Bmp4, Sema5a, mmu-miR-466f-3p, Trp63, mmu-miR-3106-5p, Patl1, Mapda, Mir192, Uckl1os, mmu-miR-421-3p, mmu-miR-574-3p, Tigd3, Zmat4, Hoxa1, Rgs4, Pvt1,
Arhgap36, Cfap126, Acsl6, mmu-miR-5107-3p, Id3, D130009I18Rik, mmu-miR-491-3p, Scn4b, Mir1892, 4931403G20Rik, Pakap, Ehd1, R3hdm2, mmu-miR-101b-3p, mmu-miR-3068-5p, Gja1, Mir1187, mmu-let-7f-1-3p, Fchsd1, Dleu2, Crybg3, mmu-miR-136-3p, Smarce1, mmu-miR-99b-3p, Akip1,
Sh3kbp1, mmu-miR-544-3p, 1700036G14Rik, mmu-miR-1934-5p, mmu-let-7a-1-3p, mmu-miR-511-5p, Elp2, Sprr2j-ps, Papolg, Ldlr, mmu-miR-674-3p, mmu-miR-125b-5p, Dscaml1, Vsig8, Tnnt3, mmu-miR-224-5p, Ccdc201, mmu-miR-24-1-5p, Ninj2, mmu-miR-148b-5p, Mir682, mmu-miR-1930-3p, H2ac1, Mir3960, Rlim,
Mir6405, mmu-miR-130b-5p, H4c17, Brox, Ssbp3, Mir5122, Mir1942, Sgms1os1, mmu-miR-3070b-3p, mmu-miR-208b-5p, C87198, mmu-miR-149-5p, mmu-miR-3107-3p, mmu-miR-193b-3p, Prkag2, Hectd4, Rtl6, mmu-miR-301a-5p, Mir1906-1, mmu-miR-672-5p, Dennd1b, Dclk2, Map4k5, mmu-miR-425-3p, Slmap,
Rab11fip2, Prkce, mmu-miR-17-3p, Efna3, mmu-miR-5132-5p, mmu-miR-592-3p, mmu-miR-133a-5p, Gm10389, Pex26, Fzd10os, Coq6, mmu-miR-466p-5p, Filip1, Alox12b, Mir6238, Fos, Pacs1, mmu-miR-223-5p, 4930544M13Rik, mmu-miR-1948-5p, mmu-miR-5109, Gm13889, Mir451a, mmu-miR-496a-3p, mmu-miR-216b-3p,
Gm1715, Ankrd34a, Aifm1, Pcdhgb6, mmu-miR-467a-3p, Mras, Mir6382, Oxr1, Arr3, 4833420G17Rik, Acsl4, Slc12a5, Zc3h7b, mmu-miR-140-3p, Rnu7, mmu-miR-466b-5p, Acaca, Sema6a, mmu-miR-326-3p, mmu-miR-5097, Kcnk9, Esrrb, Svil, Lix1l, mmu-miR-770-3p,
mmu-miR-92a-3p, mmu-miR-351-3p, 1700025F24Rik, Pigl, Pde4dip, mmu-miR-211-3p, mmu-miR-122-3p, Ccl3, Rpl36al, mmu-miR-467c-5p, Ripk4, Hdac5, mmu-miR-5129-3p, mmu-miR-455-3p, Xirp2, mmu-miR-30e-3p, mmu-miR-381-5p, Pde1a, Mir6387, 2810442N19Rik, Smpd1, Cdnf, Spryd4, Mir6374, mmu-miR-1298-3p,
Cacnb1, Itgb1bp2, mmu-miR-450a-1-3p, mmu-miR-187-3p, mmu-miR-3086-3p, Jade2, Mtf1, Prkcb, Cpne5, Ano4, Mir1962, Rcan2, Klf7, Nfatc2, Flicr, mmu-miR-3078-3p, mmu-miR-539-3p, mmu-miR-743b-3p, Mir7k, Ubl3, Rasgrp2, Dzip1l, Auts2, Pid1, Man1a,
Sgk3, Mirt1, mmu-miR-5619-5p, Atp1b1, Rnf133, mmu-miR-3072-5p, Kcna3, mmu-miR-322-5p, Igsf1, Xk, mmu-miR-3076-3p, mmu-miR-509-5p, Samd4, mmu-miR-466p-3p, mmu-miR-23b-5p, Sirpa, Mreg, 4930405A10Rik, 2610016A17Rik, mmu-miR-5626-3p, Tex35, Gm10549, mmu-miR-466f-5p, Mir6241, mmu-miR-3095-5p,
Drc5, mmu-miR-467c-3p, Mtmr11, mmu-miR-3471, Fam180a, Tlcd5, Gm11529, Trdn, mmu-miR-669a-5p, Tent5a, Bcl6, Fam219a, Smarca2, C1ql3, Rhoa, Mir1907, Siae, Dlx6, mmu-miR-511-3p, Ntrn4it1, mmu-miR-222-3p, Eaf2, Col7a1, Nrgn, Pth1r,
Tsc22d3, D830026I12Rik, Astn2, mmu-miR-221-5p, Etohd2, mmu-miR-295-3p, Otud6b, mmu-miR-320-5p, Asb8, Taf7l2, Lamtor3, Slc38a4, mmu-miR-19a-5p, mmu-miR-503-5p, Zbtb18, 2310008N11Rik, Or52b1, Aamdc, mmu-miR-344g-5p, Gm19303, Dlg2, Pon3, Nr2f2, S1pr1, Mir6367,
Hdac4, Uchl4, Mcam, mmu-miR-3544-5p, Cotl1, mmu-miR-146b-3p, D230030E09Rik, mmu-miR-30e-5p, Vcp, Coq10a, mmu-miR-24-3p, mmu-miR-487b-3p, mmu-miR-134-3p, mmu-miR-297b-3p, Trpc5, mmu-miR-450b-3p, Trim9, Rnf114, LOC100859962, 1810007C17Rik, D16Ertd519e, mmu-miR-1247-3p, Mbip, Hrk, Otud4,
mmu-miR-194-5p, Wipi1, mmu-miR-26a-1-3p, mmu-miR-107-3p, Klf6, Kif20a, Pde6d, mmu-miR-1a-3p, 3110039M20Rik, Pmp22, Cnbp, Mnt, Mir6395, Ndst4, H4c12, Gm4489, 2610316D01Rik, 4930488L21Rik, mmu-miR-152-5p, Saxo2, 1700101O22Rik, mmu-miR-1247-5p, Herc1, Fgf13, Cnep1r1,
Lrit2, Adgra1, Acrbp, Ogfrl1, Mid1ip1, Glis3, Umps, mmu-miR-5625-5p, Plpp7, Mkln1, Gstt2, Phactr1, Mir761, Gast, Klhl2, Zscan20, Rhobtb1, Mir6378, mmu-miR-421-5p, Fam117a, mmu-miR-486-5p, Mir3470a, mmu-miR-466d-3p, Mir324, Mir1898,
Dgat1, Fli1, Kcnk1, S100a4, Fbln5, Snord8, mmu-let-7a-5p, Hivep1, mmu-miR-470-3p, mmu-miR-3097-5p, Mir873b, Dio3, Hopx, mmu-miR-669a-3-3p, mmu-miR-381-3p, mmu-miR-466d-5p, Pdgfc, mmu-miR-217-3p, Tox2, mmu-miR-155-3p, Dnajc14, Sec16b, Mir767, mmu-miR-669k-5p, mmu-miR-1929-5p,
mmu-let-7b-3p, mmu-miR-410-5p, mmu-miR-15b-5p, mmu-miR-673-5p, Plk4, H2ac15, 8430422H06Rik, Map10, Slc6a13, mmu-miR-30a-5p, Pomgnt2, Myf6, mmu-miR-1933-5p, Arid5b, mmu-miR-21a-5p, Ankrd1, Cript, Glra2, mmu-miR-669a-3p, Vps39, 1700045I19Rik, Plat, mmu-miR-152-3p, Tas2r119, 4930434J06Rik,
mmu-miR-200c-3p, Lrrc39, Ghrh, mmu-miR-1982-5p, Mir6541, H1f1, H2bc4, mmu-miR-187-5p, Mir5046, Efcab7, mmu-miR-10a-5p, mmu-miR-337-5p, Ap3m1, Fra10ac1, B3gat1, Cmtm5, Plag1, mmu-miR-5129-5p, mmu-miR-3068-3p, Ltap1, Mir5131, Zbtb10, mmu-miR-101a-5p, mmu-miR-16-2-3p, Cdk8,
mmu-miR-219-1-3p, Ccdc186, Setbp1, Mir30f, Gabra4, Gm15412, mmu-miR-873a-5p, Hspb1, Ift70b, mmu-miR-374c-5p, Nisch, Elavl4, Mgat5b, Ercc1, mmu-miR-1982.1-3p, Kcnd3, mmu-miR-3075-3p, mmu-miR-465c-3p, mmu-miR-1249-5p, Il34, Tlcd3b, mmu-miR-18a-3p, Cdca2, Wnt10b, Rax,
mmu-miR-1897-5p, Rnd3, Mir466q, mmu-let-7d-3p, Mir6341, Tmem243, Sec24c, Mir2861, mmu-miR-196b-3p, Mir1905, mmu-miR-3087-3p, Mir3969, Smim8, mmu-miR-23b-3p, mmu-miR-1251-3p, Mir107, Duox2, Gbx2, Gm14207, mmu-miR-3082-5p, Fitm1, Phb2, Usp43, mmu-miR-1306-3p, Ftmt,
mmu-miR-30c-1-3p, mmu-miR-1199-5p, mmu-miR-3081-5p, Tent5d, mmu-miR-344f-3p, mmu-miR-101a-3p, Madd, Cap1, mmu-miR-5621-3p, Mir6239, mmu-miR-214-5p, Dnajc5b, mmu-miR-1b-3p, 2610306M01Rik, Lzts2, mmu-miR-340-5p, mmu-miR-466i-3p, mmu-miR-1186b, Tenm4, Mir698, mmu-miR-216b-5p, Fzd10, mmu-miR-181d-5p, Rspo3, mmu-miR-409-5p,
Ccn1, mmu-miR-192-5p, Ankrd12, Mapkap1, mmu-miR-107-5p, Mir5114, Asic5, Pcdhga7, Mir6244, mmu-miR-211-5p, Nkx1-2, Rasgrf1, A330070K13Rik, mmu-miR-3095-3p, Eldr, Runx2, Tmed6, Slc24a2, Mir105, mmu-miR-370-3p, mmu-miR-423-3p, mmu-miR-5621-5p, Dlx1as, Apobec2, Mir3961,
Gal3st3, Gpr108, Suox, mmu-miR-3084-3p, 4932435O22Rik, Zfp691, Kdelr1, Cnpy2, mmu-miR-22-3p, Mat2a, Mafb, Igip, Retreg3, 2210408I21Rik, Slamf6, mmu-miR-669p-5p, Axin2, Trpm3, Hip1r, 1700113H08Rik, Bcs1l, Klhl40, mmu-miR-202-3p, Asb11, Parail,
Or13c3, Gm15441, Tnfrsf17, Tmtc2, Mir1946b, Fam219aos, Kcnj9, Acadvl, mmu-miR-3082-3p, mmu-miR-216a-3p, 1700013G24Rik, mmu-miR-669h-3p, Snf8, mmu-miR-669m-3p, mmu-miR-871-3p, Zbtb7b, Phtf1, mmu-miR-3106-3p, Schip1, Pnma5, Bsx, mmu-miR-153-3p, mmu-miR-471-5p, Trappc9, mmu-miR-132-5p,
Cenpl, Atp2b1, H2bc23, Mir6363, mmu-miR-301a-3p, mmu-let-7d-5p, 1700010K23Rik, Rem1, Gm2516, mmu-miR-129-2-3p, H2bc24, Gm13629, Kcnk15, Insc, mmu-miR-1947-5p, Gpr161, 4930452G13Rik, Snora3, mmu-miR-206-5p, Eif3a, mmu-miR-196b-5p, Dis3l, Afdn, Slc25a34, Nrp2,
Mir6389, mmu-miR-1968-5p, Rtbdn, Orc4, Thbs1, Man1a2, Itga7, mmu-miR-154-5p, mmu-miR-221-3p, mmu-miR-1198-5p, mmu-miR-3080-5p, mmu-miR-141-5p, mmu-miR-423-5p, Gm14204, Mir1a-2, mmu-miR-471-3p, Ubqln4, mmu-miR-369-3p, Mir6343, Nnt, mmu-miR-669c-5p, Lrrc14b, Pofut1, Cpxm2, Ascc2,
mmu-miR-3061-3p, Crebl2, Plxnb1, mmu-let-7e-5p, Mir378d, mmu-miR-136-5p, Trhr, mmu-miR-412-5p, 4833428L15Rik, mmu-miR-200b-3p, Snhg4, Txnrd1, Tbx10, Usp2, Trappc2b, Wdr11, 5031425E22Rik, mmu-miR-467b-3p, Bmp10, mmu-miR-181c-5p, Dact1, Rbms3, Golga7b, Synpo2l, mmu-miR-218-5p,
Rps25, Trim72, mmu-miR-7a-1-3p, Mir690, Gpr174, Cenpp, mmu-miR-3069-3p, H2ac11, mmu-miR-144-3p, Ncor1, Pfn1, Mir6345, mmu-miR-1198-3p, Nol4l, Itprid2, mmu-miR-5615-3p, Ift70a1, 1700001D01Rik, mmu-miR-208b-3p, mmu-let-7b-5p, Pitpnc1, mmu-miR-3061-5p, 4930448I18Rik, Eya1, mmu-miR-1897-3p,
Ablim1, Dynlt5, mmu-miR-10b-3p, mmu-miR-1929-3p, Pax3, Frem1, Edn1, Mir6373, Gmpr2, mmu-miR-540-3p, Mir5098, Asb12, Ppara, Col8a1, Mir5112, Gm20199, 4930423M02Rik, Mir6381, Gm19782, Msx2, Mir5124b, Lipc, Rock1, Gm5464, Uso1,
1700030L20Rik, Actr10, Slc9a5, A930013F10Rik, mmu-miR-3074-5p, Diablo, Drc10, Skint10, Gm5, mmu-miR-3070b-5p, 2310015D24Rik, mmu-miR-676-5p, Nrxn3, Ddx52, Oip5os1, Pabpc2, Spata45, mmu-miR-466b-3p, Actc1dt, Impa1, mmu-miR-5620-5p, mmu-miR-199a-5p, H2ac6, 4930563E22Rik, mmu-miR-668-5p,
Muc1, Acta1, Dcaf17, Mir710, Gjd2os, mmu-miR-669c-3p, mmu-miR-3096b-3p, Fbxl22, Slc29a1, Dapp1, mmu-miR-375-3p, mmu-miR-665-5p
